Organism: Gallus gallus
Source: Gene Ontology annotations
Aspect: biological process
Evidence codes: IEA electronic annotation

Genes annotated directly (1):
- SLC5A5 (solute carrier family 5 member 5): involved in, IEA

GO term: cellular response to Thyroid stimulating hormone
Any process that results in a change in state or activity of a cell (in terms of movement, secretion, enzyme production, gene expression, etc.) as a result of a Thyroid stimulating hormone stimulus.
Identifier: GO:1904401
Parent terms: is a response to Thyroid stimulating hormone; is a cellular response to glycoprotein
